Kdm4A (Lysine demethylase 4A)
Drosophila melanogaster, TransmiR v3, ChIP-seq

Level 1: binding at a predicted promoter (137):
dme-let-7, dme-mir-10, dme-mir-100, dme-mir-1001, dme-mir-1003, dme-mir-1005, dme-mir-1006, dme-mir-1007, dme-mir-1010, dme-mir-1012, dme-mir-1013, dme-mir-1015, dme-mir-1016, dme-mir-10404, dme-mir-11, dme-mir-11182, dme-mir-12, dme-mir-125, dme-mir-13b-2, dme-mir-14, dme-mir-190, dme-mir-193, dme-mir-2279, dme-mir-2283, dme-mir-2489,
dme-mir-2492, dme-mir-2493, dme-mir-2494, dme-mir-2495, dme-mir-2496, dme-mir-2497, dme-mir-2498, dme-mir-2500, dme-mir-2535b, dme-mir-279, dme-mir-281-1, dme-mir-281-2, dme-mir-282, dme-mir-283, dme-mir-284, dme-mir-287, dme-mir-2a-1, dme-mir-2a-2, dme-mir-2b-1, dme-mir-2b-2, dme-mir-303, dme-mir-304, dme-mir-306, dme-mir-307a, dme-mir-308,
dme-mir-310, dme-mir-311, dme-mir-312, dme-mir-313, dme-mir-315, dme-mir-318, dme-mir-33, dme-mir-3641, dme-mir-3642, dme-mir-3643, dme-mir-3644, dme-mir-3645, dme-mir-375, dme-mir-4910, dme-mir-4911, dme-mir-4912, dme-mir-4913, dme-mir-4915, dme-mir-4918, dme-mir-4919, dme-mir-4940, dme-mir-4942, dme-mir-4943, dme-mir-4944, dme-mir-4948,
dme-mir-4949, dme-mir-4951, dme-mir-4953, dme-mir-4954, dme-mir-4956, dme-mir-4957, dme-mir-4958, dme-mir-4960, dme-mir-4961, dme-mir-4962, dme-mir-4964, dme-mir-4965, dme-mir-4967, dme-mir-4968, dme-mir-4969, dme-mir-4970, dme-mir-4971, dme-mir-4972, dme-mir-4974, dme-mir-4975, dme-mir-4977, dme-mir-4978, dme-mir-4980, dme-mir-4981, dme-mir-4982,
dme-mir-4984, dme-mir-4987, dme-mir-7, dme-mir-79, dme-mir-8, dme-mir-92a, dme-mir-92b, dme-mir-932, dme-mir-9370, dme-mir-9372, dme-mir-9373, dme-mir-9374, dme-mir-9375, dme-mir-9377, dme-mir-9379, dme-mir-9380, dme-mir-9382, dme-mir-9383, dme-mir-9384, dme-mir-965, dme-mir-966, dme-mir-967, dme-mir-970, dme-mir-980, dme-mir-982,
dme-mir-988, dme-mir-991, dme-mir-992, dme-mir-994, dme-mir-995, dme-mir-996, dme-mir-998, dme-mir-999, dme-mir-9a, dme-mir-9b, dme-mir-9c, dme-mir-iab-8
